# increased thioredoxin peroxidase activity

Organism: Schizosaccharomyces pombe
Source: PomBase single-locus phenotype annotations

A molecular function phenotype in which the observed rate of thioredoxin peroxidase activity is increased.

Genes whose perturbation gives this phenotype (1):
- but1 (thioredoxin family protein But1): but1+ (wild_type, Overexpression, Enzyme assay data) PMID:17530441

Identifier: FYPO:0003944
Parent terms: is a increased catalytic activity; is a abnormal thioredoxin peroxidase activity
